Organism: Homo sapiens
Source: Harmonizome dataset GeneSigDB Published Gene Signatures
Set type: PubMedID
Association: gene-PubMedID associations by PubMedID of publication reporting gene signature
Measurement: association by data aggregation

Genes (132):
ABCB1 ACAT1 ADAM17 ADISSP ANK1 APP ARHGAP22 ARL2 ASB9 ATP10A B4GALT6 BAALC BANK1 BEX3 BIK BIRC5 BPGM CBR3 CCNA2 CCNB2 CD200 CD34 CD38 CD48 CD7
CDC20 CDC25C CDKN2C CFD COL4A5 CPA3 CSGALNACT1 CYTL1 DCN DEPTOR DHRS3 DNAJC1 DSC2 ENDOD1 EVL FBLN5 FECH FKBP1B GALC GATM GNG7 GPA33 GRM3 GYPA GYPC
H2AC19 HERC5 HGF HLA-DPA1 HLA-DQA2 HLA-DRB6 HOMER2 HOXA10 HOXA4 HOXA5 HOXA6 HOXA7 HOXB2 HOXB5 HOXB6 HOXB9 HPGDS ICAM4 IFITM1 IGFBP7 IL2RG INPP4B ITM2A ITM2C KIF17
LDLRAD4 LHX6 LY9 MAN1A1 MEIS1 MEST MLLT3 MN1 MREG NAXD NPR3 OTULINL P2RX5 PALM2AKAP2 PBX3 PIP5K1B PLK1 PMAIP1 POLE POU4F1 PPP1R26 PRG3 PROM1 RAB13 RAMP1
RASGRP3 RETREG1 RPS3 RPS6KA2 RRM2 RSAD2 S100B SERPINF1 SIDT1 SLC6A8 SLCO3A1 SMAGP SNCA SNX10 SORL1 STAP1 STK32B TCEAL9 TESC TMCC2 TRH TRIB2 TSPAN13 TSPAN7 UBE2C
URGCP USP13 VPREB1 WDR62 XK ZFHX3 ZNF250

Gene set: 15831697-TableS3
Study: PMID:15831697
Link: http://genesigdb.org/genesigdb/signaturedetail.jsp?signatureId=15831697-TableS3
